SEPT9
Homo sapiens, miEAA, NPInter mature

microRNAs (17):
hsa-miR-623 hsa-miR-1324 hsa-miR-3179 hsa-miR-608 hsa-miR-4305 hsa-miR-1292-5p hsa-miR-186-3p hsa-miR-221-3p hsa-miR-1275 hsa-miR-124-3p hsa-miR-1184 hsa-miR-3142 hsa-miR-3163 hsa-miR-491-3p hsa-miR-92a-2-5p hsa-miR-635 hsa-miR-506-3p
